Organism: Homo sapiens
Source: Harmonizome dataset SynGO Synaptic Gene Annotations
Set type: biological term
Association: gene-biological terms associations from curated gene annotations
Measurement: association by literature curation

Genes (62):
CORIN SF3B4 NUMB MAP1B NCKIPSD USP9X CRMP1 ASIC1 LZTS1 NAE1 FLRT2 PTPN1 ARHGAP12 DPYSL2 RHOG PUM2 SRGAP3 SAMD4A TRIM47 UBE2M PSD UBE3B DOCK1 ARHGEF15 ASIC2
CARMIL3 RAC1 SIGMAR1 DOCK10 NECTIN3 VPS35 MARK1 FAM107A ELMO1 ZDHHC8 RTN4R DCLK1 LZTS3 GNA13 IQGAP1 SEMA4C CYFIP2 HTR4 PPP1R9B RTN4 PALM NUMBL SYNDIG1 CC2D1A DOCK4
S1PR2 SLC12A5 RAC3 ARHGAP33 NEDD8 SENP1 PCDH7 DCX NRXN2 NEURL1 CPEB3 PDLIM5

Gene list: regulation of postsynapse assembly
